GO term: amino acid transport
Species: Pseudomonas aeruginosa PAO1
Database: Gene Ontology annotations
Description: The directed movement of amino acids, organic acids containing one or more amino substituents, into, out of or within a cell, or between cells, by means of some agent such as a transporter or pore.
Identifier: GO:0006865
Parent terms: is a transport
Child terms with annotated genes: amino acid transmembrane transport (67); acidic amino acid transport (6); basic amino acid transport (2); neutral amino acid transport (25); L-amino acid transport (35); gamma-aminobutyric acid transport (2); methionine transport (5); hydroxyproline transport (4); D-amino acid transport (16)
Aspect: biological process
Evidence codes: IBA biological aspect of ancestor; IEA electronic annotation

Genes annotated directly: involved in, IBA (12):
- PA2203 (amino acid permease)
- PA3858 (amino acid-binding protein)
- aotM (arginine/ornithine ABC transporter permease AotM)
- PA1342 (ABC transporter)
- PA4193 (ABC transporter permease)
- PA4195 (ABC transporter)
- PA4194 (ABC transporter permease)
- PA4023 (transporter)
- PA5155 (amino acid ABC transporter permease)
- PA5082 (ABC transporter)
- hisM (histidine ABC transporter permease HisM)
- PA2202 (amino acid permease)

Genes annotated directly: involved in, IEA; IBA (8):
chpE, PA1620, PA2710, PA2929, PA3665, PA4365, PA4507, PA5341

Genes annotated directly: involved in, IEA (24):
- PA4757 (leucine export protein LeuE)
- arcD (arginine/ornithine antiporter)
- PA2916 (hypothetical protein)
- PA2079 (amino acid permease)
- PA5249 (hypothetical protein)
- PA5097 (amino acid permease)
- PA4981 (amino acid permease)
- amiC (aliphatic amidase expression-regulating protein)
- aroP2 (aromatic amino acid transporter AroP)
- PA5094 (ABC transporter ATP-binding protein)
- PA4913 (ABC transporter)
- ambA (protein AmbA)
- PA0789 (amino acid permease)
- PA1194 (amino acid permease)
- PA3641 (amino acid permease)
- braC (branched-chain amino acid ABC transporter substrate-binding protein BraC)
- PA2042 (serine/threonine transporter SstT)
- aroP1 (aromatic amino acid transporter AroP)
- PA3891 (ABC transporter ATP-binding protein)
- lysP (lysine-specific permease)
- PA2533 (sodium:alanine symporter)
- PA2252 (AGCS sodium/alanine/glycine symporter)
- gabP (gamma-aminobutyrate permease)
- PA4858 (hypothetical protein)

Further genes annotated to more specific terms (47):
aotP, braB, braD, braE, braF, braG, braZ, dctA, gltP, gltS, hisP, mtr, oprD, PA0119, PA0220, PA0313, PA1256, PA1257, PA1258, PA1260, PA1339, PA1340, PA1341, PA1360, PA1485,
PA1819, PA1916, PA1977, PA2039, PA2349, PA2350, PA2351, PA3766, PA4192, PA4779, PA4804, PA4862, PA4909, PA4910, PA4912, PA5074, PA5075, PA5152, PA5503, PA5504, PA5530, putP
